# THAP11 (THAP domain containing 11)

Organism: Homo sapiens
Source: ChEA3 tissue library, liver
Content: genes co-expressed with the factor in samples of this tissue

Co-expressed genes (300):
OAZ1, UBAC2, NUTF2, LAMTOR1, ARPC5, ARPC1B, B2M, MYL12A, UBL4A, H3P6, MAP1LC3B, BRK1, SLA2, RAB33A, GLA, EIF1, COMMD7, CARD19, TMSB4X, ZCCHC17, PCMT1, TRAPPC1, TRAPPC2, PIP4K2A, ASAH1,
DCK, SFT2D1, AC093616.4, DIMT1, TIMM22, USP39, UBE2E3, NDRG3, ARMCX6, PRMT2, CCL5, ARL6IP5, RSPH9, LGALS12, CDC42SE2, SKAP2, RP11-550F7.1, JSRP1, TXNL4B, CATSPER1, SPACA9, CAP1, AP000580.1, RSPH14, STMP1,
ITM2A, SCFD2, UBXN11, STARD3NL, PPP2R3C, DOK1, ARHGAP18, RAB4A, PRR29, ZNF185, TUBA4A, PTGES3L-AARSD1, ACTR10, CTD-3214H19.16, PRKAR1B, SVIP, SH3BGRL3, PKHD1L1, OSTF1, INKA1, CIDECP1, DAB2, ZNF271P, SRSF8, LY6G5C,
YPEL5, CEP41, ATL1, SDHAF2, FARS2, UBE2F, DYNLL1, RARRES2P4, AGBL5, FTH1P20, H3-3A, UIMC1, KIF2A, PDCD10, PLEKHA8P1, PIP4P2, TNNC2, RPA1, CDKN2D, LAT, GABARAPL2, GRAP2, ARHGDIB, TMEM50A, RP11-578F21.9,
GRK4, SWI5, SLC6A4, RGS10, GNAZ, DDX11L2, SH3BGRL, ALOX12, PDE6H, AC007906.1, PTP4A2P2, TM6SF1, SUMO3, NT5C3AP1, FTH1P7, ACRBP, MAX, MARCHF2, RPL23AP37, FRMD3, FTH1P8, F13A1, H2AC6, LIMS1, PTCRA,
BEND2, ARL6IP6, PRUNE1, RP3-370M22.8, RP11-1180F24.1, RP11-628J14.1, PPBPP2, RP11-142C4.5, TSC22D1, VN1R110P, PCP2, RGS6, CMTM5, LANCL3, GPR55, SLC10A3, BIN2, SNAP23, DNM3, ACCSL, PLAAT1, OR2B6, KATNB1, PARK7, MMD,
ARMC3, PRELID3A, AP000705.8, GET1, PXT1, EFHC2, NT5C3A, HEXIM2, FTH1P23, RAB32, TMEM40, HACD4, AKAP19, NRGN, TUBB1, GLYATL1P2, LTA, POC1B, RP11-420K14.3, CAVIN2, RAB11A, PF4, DYTN, PTGES3L, GNG11,
GP9, DRC7, MPIG6B, DEDD, GNG8, GP6, FLJ42102, SNN, SBSPON, ENKUR, GLYATL1P1, ASS1P1, FERMT3, KCNA3, DDX11L1, M1AP, MAD2L1BP, HSDL1, TBPL1, P2RY10, MBNL1, ILK, DYNLRB1, TPT1P4, CFAP161,
LY6G6F, BANK1, MAP3K7CL, VDAC3, MYCBP, CD28, PRKAR2B, CLK3P2, DOK2, RBX1, TMSB15A, CETN4P, TMEM91, OST4, TREML1, METTL21EP, WIPF1, YWHAH, CCDC175, TRBV5-4, RUFY1, MOB1A, E2F6P4, RP11-142C4.4, SMOX,
UXS1, CPNE5, CCT6A2P, SPX, AF146191.1, TRBV7-5, AKIRIN2, FKBP1C, MAPRE2, METTL22, MED12L, RRM2P3, CD226, FAM81B, RPL23AP7, HSPB3, NDUFAF3, CAPZA2, ELOVL7, RP11-420K14.2, OR2B2, RAP1B, TP53TG3D, ANKRD55, ZNF438,
ATP6V0E1, APOBEC3C, SMIM5, AP1S2, GPR18, ADIPOR1, RP1-34B20.4, GP5, FTH1P16, HNRNPA1P40, FAM32A, IFI27L2, CEP20, SEC14L5, RP11-179A10.2, TUBA8, VCF1, EMC3, PCNP, UQCRH, DAPP1, NT5M, IFT52, BEX3, CARD16,
ITGA2B, MYZAP, GP1BB, NAT8B, SLFN14, RAP1GDS1, PNMA1, RAB37, SNRPN, TMEM17, AP003068.18, AMZ2P1, GTF3C6, DUSP28, POLR2G, TMEM71, GP1BA, CTC-435M10.3, BPIFB3, LOXHD1, TRAPPC3L, CXCR2P1, TRPC2, AL078584.1, MIF4GD
